Hnrnpk (heterogeneous nuclear ribonucleoprotein K)
Mus musculus, RegNetwork

Targets (8):
Cul3 Fbxo32 Itk Kcnma1 Lyn Nck2 Prkce Rpgrip1l
